intrinsic apoptotic signaling pathway by p53 class mediator
Sus scrofa, Gene Ontology annotations

The series of molecular signals in which an intracellular signal is conveyed to trigger the apoptotic death of a cell. The pathway is induced by the cell cycle regulator phosphoprotein p53, or an equivalent protein, and ends when the execution phase of apoptosis is triggered.

Identifier: GO:0072332
Synonyms: intrinsic apoptotic signaling pathway by signal transduction by p53 class mediator
Parent terms: is a signal transduction by p53 class mediator; is a intrinsic apoptotic signaling pathway
Child terms with annotated genes: intrinsic apoptotic signaling pathway in response to DNA damage by p53 class mediator (16)
Aspect: biological process
Evidence codes: IBA biological aspect of ancestor; IEA electronic annotation

Genes annotated directly (2):
- JMY (junction mediating and regulatory protein, p53 cofactor): involved in, IBA
- TP53BP2 (tumor protein p53 binding protein 2): involved in, IBA; IEA

Genes annotated directly: involved in, IEA (9):
- BOK (BCL2 family apoptosis regulator BOK)
- CASP6 (caspase 6)
- HINT1 (histidine triad nucleotide binding protein 1)
- MYBBP1A (MYB binding protein 1a)
- PDK2 (pyruvate dehydrogenase kinase 2)
- POU4F1 (POU class 4 homeobox 1)
- PPP1R13B (protein phosphatase 1 regulatory subunit 13B)
- RRP8 (ribosomal RNA processing 8)
- STK11 (serine/threonine kinase 11)

Further genes annotated to more specific terms (16):
AEN, BAG6, CDIP1, DDIT4, DYRK2, EP300, HIPK1, HIPK2, PHLDA3, PML, RPS27L, SNW1, TMEM109, TP53, TP63, TP73
